Set: nephropathy, diabetic
Species: Homo sapiens
Database: Harmonizome dataset GAD Gene-Disease Associations
Description: disease cluster belonging to disease group renal (Genetic Association Database)
Set type: disease
Association: gene-disease associations curated from genetic association studies
Measurement: genetic association by data aggregation from genome-wide association and other genetic association studies

Genes (16):
NOS3, ACAA1, BDKRB1, CYBA, ACHE, CCR2, AGT, ACE, CCR5, AGTR1, CMA1, PCSK1, ACE2, ENPP1, SLC2A1, BDKRB2
